Organism: Mus musculus
Source: miEAA, miRTarBase mature

microRNAs (3):
- mmu-miR-362-5p
- mmu-miR-590-3p
- mmu-miR-703

microRNA set: Pde8b
